# GGUGGUC

Organism: Homo sapiens
Source: miEAA, miRBase Seed family mature

microRNAs (1):
hsa-miR-323a-5p
